Abnormal GABAergic Neuron Morphology MP:0003245
Mus musculus, Enrichr library MGI Mammalian Phenotype Level 4 2024

Set type: genes associated with a phenotype
Resource: http://www.informatics.jax.org/

Genes (14):
Slc25a12 Dbx1 Lbx1 Ccdc88a Mkln1 Bdnf Tardbp Klk8 Gbx1 CHRFAM7A Slc6a8 Drd2 Dlx5 Ip6k3
